Disease: Acute myocardial ischemia
Species: Homo sapiens
Database: DisGeNET, all sources
UMLS: C0746731
Class: Disease or Syndrome

Score below 0.1, mostly text-mined (32):
FN1, AQP4, CASP1, S1PR3, GH1, HIF1A, HMGB1, MMP14, MTHFR, OLR1, SERPINE1, PIK3CA, PIK3CB, PIK3CD, PIK3CG, PPARA, PPARG, PROC, S100A6, SLC6A6, TAC1, TNNI3, VEGFA, SPHK1, S1PR2,
DNM1L, PPARGC1A, MFN1, HSPA12B, MALAT1, MIR30B, MIR151A
